# retinitis pigmentosa 101

Organism: Rattus norvegicus
Source: Alliance of Genome Resources disease annotations
Evidence codes: IEA electronic annotation

A retinitis pigmentosa charaterized by macular edema, mild intraretinal pigment migration, and eventual widespread retinal atrophy that has material basis in compound heterozygous or homozygous mutation in the CLN3 gene on chromosome 16p12.

Associated genes (1):
- Cln3 (CLN3 lysosomal/endosomal transmembrane protein, battenin): implicated via orthology, IEA based on CLN3 (Hsa)

Identifier: DOID:0061299
Synonyms: RP101
Parent terms: is a autosomal recessive disease; is a retinitis pigmentosa
